Organism: Homo sapiens
Source: Enrichr library lncHUB lncRNA Co-Expression
Set type: genes whose expression correlates most with the named gene across public RNA-seq samples
Resource: https://amp.pharm.mssm.edu/lnchub/

Genes (100):
ACYP2, ANK2, APBA2, APBB1, ARL3, ARMH4, ASPNAT, ASTN1, ATP6V1G2, ATPAF1, B3GAT1, BBS2, BEX3, BRD3OS, CACNG7, CASTOR3P, CDIP1, CELF5, CLIP3, COA5, CSRNP3, CTNND2, CYP46A1, DDX25, DLGAP1,
DNAJC18, DNAJC6, DNM3, ELMOD1, ERC2, FAM171A1, FAM229B, FEZ1, GABARAPL2, GNAO1, GPM6A, GPM6B, GPR173, GPRC5B, HSD11B1L, IQCJ-SCHIP1, IQCK, KCNJ10, KCNJ9, KIF1B, KLHL32, LRRC3B, MAGEE1, MAPK8IP1, MORN4,
MSANTD3-TMEFF1, MTURN, NAP1L2, NAP1L3, NCAM1, NDRG2, PDZD4, PEA15, PHYHIPL, PIANP, PINK1, PNMA2, PNMA8A, PNMA8C, POU3F3, POU6F1, PPP2CB, PPP2R2B, PRKAR1B, PURG, RAB6B, RTN1, RTN3, SALL2, SCHIP1,
SCN2B, SEPTIN3, SERP2, SH3GL2, SLC45A1, SNN, SRGAP3, STMN4, STX1B, SYT11, THRA, TLCD5, TMEFF1, TMEM240, TMOD2, TSPAN7, TSPYL4, VAMP2, VXN, WASF3, YWHAE, ZHX3, ZNF425, ZNF843, ZNF853

Gene set: MRPS9-AS2
